Disease: esophageal varix
Species: Homo sapiens
Database: Rat Genome Database disease ontology annotations
Description: Dilated blood vessels in the ESOPHAGUS or GASTRIC FUNDUS that shunt blood from the portal circulation (PORTAL SYSTEM) to the systemic venous circulation. Often they are observed in individuals with portal hypertension (HYPERTENSION, PORTAL).
Identifier: DOID:112
Synonyms: bleeding esophageal varices; bleeding oesophageal varices; esophageal and gastric varices; esophageal varices; esophageal varices in disease classified elsewhere, with bleeding; esophageal varices with bleeding
Parent terms: is a portal hypertension; is a esophageal disease; is a vein disease
Evidence codes: EXP inferred from experiment; IAGP association of genotype and phenotype; IEP expression pattern

Genes annotated directly (4):
- ALB (albumin): IEP PMID:8664482
- JAG1 (jagged canonical Notch ligand 1): IAGP from ClinVar PMID:25741868
- SST (somatostatin): EXP from CTD PMID:1385068
- DCDC2 (doublecortin domain containing 2): IAGP from ClinVar PMID:25557784
